Organism: Saccharomyces cerevisiae S288C
Source: Gene Ontology annotations
Aspect: molecular function
Evidence codes: IBA biological aspect of ancestor; IDA direct assay; IEA electronic annotation; IMP mutant phenotype

Genes annotated directly (3):
- ARO8: enables, IDA PMID:19342587; IMP PMID:9491082; IEA
- BNA3 (kynurenine--oxoglutarate transaminase): enables, IDA PMID:19342587
- YER152C (2-aminoadipate transaminase): enables, IDA PMID:19342587; IBA

GO term: L-2-aminoadipate:2-oxoglutarate transaminase activity
Catalysis of the reaction: L-2-aminoadipate + 2-oxoglutarate = 2-oxoadipate + L-glutamate.
Identifier: GO:0047536
Synonyms: 2-aminoadipate aminotransferase activity; 2-aminoadipate transaminase activity
Parent terms: is a transaminase activity
